Set: FOXE3 human tf ARCHS4 coexpression
Species: Homo sapiens
Database: Enrichr library ARCHS4 TFs Coexp
Set type: genes whose expression correlates most with the named gene across public RNA-seq samples
Resource: http://amp.pharm.mssm.edu/archs4

Genes (299):
ABCE1, ABCF1, ABCF2, AC009336.19, ACIN1, ACLY, ADIPOR2, AHSA1, AL589743.1, ALDH18A1, AMOT, ANAPC1, ANP32A, ATAD3A, ATF4, ATPAF1, BLTP2, BMS1, BOP1, BRD2, BUB1, C1QBP, CCDC117, CCDC47, CCDC86,
CCHCR1, CCT3, CCT4, CCT5, CCT6A, CCT7, CDC23, CDC25A, CDC6, CDC7, CDK11B, CDK12, CENPU, CHAF1A, CHD8, CHERP, CHTF18, CMTR1, CNOT3, COCH, COPS3, CPSF7, CSNK1D, CSNK1E, CTPS1,
DASS-161H22.6, DDB1, DDX21, DDX39B, DDX42, DDX46, DHFR, DHX30, DHX38, DHX9, DIS3, DNAJB1, DNAJC11, DROSHA, DUS1L, EEF1A1, EEF2, EFTUD2, EIF3A, EIF3C, EIF4G1, EIF4G3, EIF4H, ENSA, ERH,
ESPL1, ETF1, EXO1, FAM168B, FAM199X, FAM53C, FANCI, FKBP4, FOXC1, FOXM1, FTSJ3, FUBP3, FUS, GAR1, GBF1, GLO1, GPATCH4, GTF3C1, HDAC1, HDAC3, HMGXB3, HNRNPA2B1, HNRNPA3, HNRNPAB, HNRNPC,
HNRNPD, HNRNPK, HNRNPL, HNRNPM, HNRNPR, HNRNPU, HOXB6, HOXD10, HOXD11, HOXD13, HSP90AA1, HSP90AB1, HSPA1A, HSPA9, HSPD1, ICMT, ILF3, INCENP, INTS14, IPO4, IQGAP3, IRAK1, IRS4, KDM5C, KHDC4,
KHSRP, KIF7, KPNB1, LAS1L, LDHB, LINC02693, LMNB2, LOC102724560, LTV1, LUC7L2, MAGOH, MAZ, MBD3, MCM10, MCM2, MCM3, MCM4, MCM7, MDC1, MED1, MED24, MFN2, MORF4L2, MRFAP1, MTA2,
MTHFD1, MTOR, MYBBP1A, MZT1, NAT10, NBR1, NCAPD2, NCAPD3, NCAPG2, NCAPH, NEMP1, NEURL4, NME2, NOC2L, NOLC1, NOMO3, NONO, NOP14, NOP2, NOP9, NPM3, NSUN2, NT5C3B, NUP133, NUP153,
NUP205, PA2G4, PARP1, PAXIP1, PBX2, PDCD11, PES1, PHB1, PHB2, PIP5K1A, PKN3, PLS3, PM20D2, PNN, POLDIP2, POLE, POM121, PPP1R8, PPP5C, PRCC, PRMT5, PRPF19, PRPF8, PRPS1, PRRC2A,
PSMD3, PSME3, PTBP1, PWP2, PYGL, RAD23B, RAD54L, RADX, RANBP1, RANGAP1, RBBP7, RBM17, RBM26, RBM3, RCC1, RECQL4, RFC1, RFC5, RFWD3, RNF138, RNF40, RP6-24A23.6, RPL22, RPL23AP42, RPL36A,
RPL4, RPL8, RPRD1A, RRP1B, RRP7A, RUVBL1, SAE1, SAFB, SDE2, SENP3, SERBP1, SETD1A, SF3A1, SF3B3, SLFN11, SMAD6, SMARCA5, SMARCC1, SMC1A, SMG5, SNRNP200, SNRNP70, SNRPB, SPAG5, SPDL1,
SRCAP, SRP68, SRPK1, SRRT, SRSF1, SSRP1, ST13, STARD7, STIP1, SUPT16H, SUPT6H, TAF15, TAOK2, TARDBP, TARS1, TCOF1, THOC3, TICRR, TIMELESS, TOMM20, TONSL, TRIM28, TRIP13, TSSK5P, U2AF2,
UBA1, UBE3C, UBQLN4, USP5, VARS2, WBP11, WDR5, XPO5, XRCC6, YBX1, YWHAE, ZBTB12, ZBTB45P2, ZMYM4, ZNF24, ZNF282, ZNF503, ZNF512B, ZNF598, ZNF664, ZNF768, ZNF777, ZRANB2, ZWINT
